# long-chain fatty acid transporting porin activity

Organism: Escherichia coli K-12
Source: Gene Ontology annotations
Aspect: molecular function
Evidence codes: EXP inferred from experiment; IBA biological aspect of ancestor; IDA direct assay

Enables the transfer of a long-chain fatty acid from one side of a membrane to the other. A long-chain fatty acid has an aliphatic tail containing 13 to 22 carbons. This transporter is a porin and so enables the energy independent passage of substances, sized less than 1000 Da, across a membrane. The transmembrane portions of porins consist exclusively of beta-strands which form a beta-barrel. They are found in the outer membranes of Gram-negative bacteria, mitochondria, plastids and possibly acid-fast Gram-positive bacteria.

Genes annotated directly (1):
- fadL (long-chain fatty acid outer membrane channel/bacteriophage T2 receptor): enables, IDA PMID:15178802; EXP PMID:356053; IBA

Identifier: GO:0015483
Parent terms: is a long-chain fatty acid transmembrane transporter activity; is a porin activity
